# language disorder

Organism: Caenorhabditis elegans
Source: Alliance of Genome Resources disease annotations
Evidence codes: IEA electronic annotation

A communication disorder that involves the processing of linguistic information.

Associated genes (11):
- glr-2 (Glutamate receptor 2): implicated via orthology, IEA based on GRIA2 (Hsa)
- cct-3 (T-complex protein 1 subunit gamma): implicated via orthology, IEA based on CCT3 (Hsa)
- fkh-7 (Fork-head domain-containing protein): implicated via orthology, IEA based on FOXP2 (Hsa)
- dop-3 (Dopamine receptor 3): implicated via orthology, IEA based on DRD2 (Hsa)
- glr-3 (Glutamate receptor ionotropic, kainate glr-3): implicated via orthology, IEA based on GRIA2 (Hsa)
- glr-1 (Glutamate receptor 1): implicated via orthology, IEA based on GRIA2 (Hsa)
- gbb-1 (G-protein coupled receptors family 3 profile domain-containing protein;Gamma-aminobutyric acid type B receptor subunit 1): implicated via orthology, IEA based on GABBR1 (Hsa)
- taf-8 (Transcription initiation factor TFIID subunit 8): implicated via orthology, IEA based on TAF8 (Hsa)
- arx-6 (putative actin-related protein 2/3 complex subunit 4): implicated via orthology, IEA based on ARPC4 (Hsa)
- cca-1 (Voltage-dependent T-type calcium channel subunit alpha): implicated via orthology, IEA based on CACNA1I (Hsa)
- dop-2 (Dopamine receptor 2): implicated via orthology, IEA based on DRD2 (Hsa)

Further genes annotated to more specific terms (14):
C06C3.3 chd-3 eef-1B.2 egl-19 gon-4 imb-2 let-418 nlr-1 orai-1 sel-10 stim-1 tiam-1 unc-53 zyg-8

Identifier: DOID:93
Synonyms: acquired language disorder; acquired language disorders; language disorders
Parent terms: is a communication disorder
Child terms with annotated genes: Li-Takada-Miyake syndrome (1); neurodevelopmental disorder with thin corpus callosum, hypotonia, and absent language (1); dyslexia (5); Language Development Disorders (9)
